Organism: Aspergillus nidulans FGSC A4
Source: Gene Ontology annotations
Aspect: molecular function
Evidence codes: IMP mutant phenotype

Genes annotated directly (1):
- esa1: enables, IMP PMID:22882998

GO term: histone H4K12 acetyltransferase activity
Catalysis of the reaction: acetyl-CoA + histone H4 L-lysine (position 12) = CoA + histone H4 N6-acetyl-L-lysine (position 12).
Identifier: GO:0043997
Synonyms: histone acetylase activity (H4-K12 specific); histone acetyltransferase activity (H4-K12 specific); histone H4-K12 acetyltransferase activity; histone lysine N-acetyltransferase activity (H4-K12 specific)
Parent terms: is a histone H4 acetyltransferase activity
